Organism: Macaca mulatta
Source: Gene Ontology annotations
Aspect: biological process
Evidence codes: IBA biological aspect of ancestor; IEA electronic annotation

Genes annotated directly (3):
- TMEM106A (transmembrane protein 106A): involved in, IBA; IEA
- EPSTI1 (epithelial stromal interaction 1): involved in, IBA
- IFNG (interferon gamma): involved in, IBA

Genes annotated directly: involved in, IEA (9):
IL13, IL4, EDN2, FOXP1, WNK4, STK39, CRTC3, TLR4, FCER2

Further genes annotated to more specific terms (22):
- AGER (advanced glycosylation end-product specific receptor)
- APP (amyloid beta precursor protein)
- AZU1 (azurocidin 1)
- C5AR1 (complement C5a receptor 1)
- CLU (clusterin)
- CX3CR1 (C-X3-C motif chemokine receptor 1)
- DYSF (dysferlin)
- GRN (granulin precursor)
- HAVCR2 (hepatitis A virus cellular receptor 2)
- IFI35 (interferon induced protein 35)
- IFNGR1 (interferon gamma receptor 1)
- IL33 (interleukin 33)
- JAK2 (Janus kinase 2)
- LBP (lipopolysaccharide binding protein)
- NMI (N-myc and STAT interactor)
- PDGFRA (platelet derived growth factor receptor alpha)
- PLCG2 (phospholipase C gamma 2)
- SBNO2 (strawberry notch homolog 2)
- SYK (spleen associated tyrosine kinase)
- TNF (tumor necrosis factor)
- TREM2 (triggering receptor expressed on myeloid cells 2)
- TYROBP (transmembrane immune signaling adaptor TYROBP)

GO term: macrophage activation
A change in morphology and behavior of a macrophage resulting from exposure to a cytokine, chemokine, cellular ligand, or soluble factor.
Identifier: GO:0042116
Synonyms: macrophage polarization
Parent terms: is a myeloid leukocyte activation
Child terms with annotated genes: microglial cell activation (14); macrophage activation involved in immune response (16)
